CHD7-19251738-MESC-mouse
Mus musculus (genes given as human orthologs), Harmonizome dataset ChEA Transcription Factor Binding Site Profiles

Study: PMID:19251738
Set type: transcription factor binding site profile
Association: gene-transcription factor binding site profile associations from low-throughput or high-throughput transcription factor functional studies
Measurement: association by data aggregation

Genes (137):
- APOA1 (apolipoprotein A1)
- ARHGAP26 (Rho GTPase activating protein 26)
- ATP11A (ATPase phospholipid transporting 11A)
- ATP5PO (ATP synthase peripheral stalk subunit OSCP)
- AXIN1 (axin 1)
- BCL11B (BCL11 transcription factor B)
- BMP4 (bone morphogenetic protein 4)
- BRWD1 (bromodomain and WD repeat domain containing 1)
- BUD13 (BUD13 spliceosome associated protein)
- CACNG6 (calcium voltage-gated channel auxiliary subunit gamma 6)
- CAPZA2 (capping actin protein of muscle Z-line subunit alpha 2)
- CAV1 (caveolin 1)
- CAV2 (caveolin 2)
- CCDC93 (CCC complex scaffolding subunit CCDC93)
- CCN2 (cellular communication network factor 2)
- CDH2 (cadherin 2)
- CFAP298 (cilia and flagella associated protein 298)
- CFTR (CF transmembrane conductance regulator)
- CGN (cingulin)
- CHPF (chondroitin polymerizing factor)
- CRAT (carnitine O-acetyltransferase)
- CRYZL1 (crystallin zeta like 1)
- CTAG1B (cancer/testis antigen 1B)
- CTTNBP2 (cortactin binding protein 2)
- DDHD1 (DDHD domain containing 1)
- DDX43 (DEAD-box helicase 43)
- DEPDC5 (DEP domain containing 5, GATOR1 subcomplex subunit)
- DKC1 (dyskerin pseudouridine synthase 1)
- DONSON (DNA replication fork stabilization factor DONSON)
- EEF1A1 (eukaryotic translation elongation factor 1 alpha 1)
- EIF4ENIF1 (eukaryotic translation initiation factor 4E nuclear import factor 1)
- EVA1C (eva-1 homolog C)
- EVX1 (even-skipped homeobox 1)
- EXT1 (exostosin glycosyltransferase 1)
- F8A2 (coagulation factor VIII associated 2)
- FAM3A (FAM3 metabolism regulating signaling molecule A)
- FBXO7 (F-box protein 7)
- FGF1 (fibroblast growth factor 1)
- FLNA (filamin A)
- FOXP4 (forkhead box P4)
- FZD1 (frizzled class receptor 1)
- GDI1 (GDP dissociation inhibitor 1)
- GTPBP10 (GTP binding protein 10)
- HBE1 (hemoglobin subunit epsilon 1)
- HBQ1 (hemoglobin subunit theta 1)
- HMGB1 (high mobility group box 1)
- HOXA1 (homeobox A1)
- HOXA10 (homeobox A10)
- HOXA11 (homeobox A11)
- HOXA13 (homeobox A13)
- HOXA3 (homeobox A3)
- HOXA4 (homeobox A4)
- HOXA5 (homeobox A5)
- HOXA6 (homeobox A6)
- HOXA7 (homeobox A7)
- HOXA9 (homeobox A9)
- IER5L (immediate early response 5 like)
- IFNAR1 (interferon alpha and beta receptor subunit 1)
- IFNAR2 (interferon alpha and beta receptor subunit 2)
- IFNGR2 (interferon gamma receptor 2)
- IKBKG (inhibitor of nuclear factor kappa B kinase regulatory subunit gamma)
- IL10RB (interleukin 10 receptor subunit beta)
- INHA (inhibin subunit alpha)
- IRF1 (interferon regulatory factor 1)
- ITSN1 (intersectin 1)
- KATNAL1 (katanin catalytic subunit A1 like 1)
- KHDC1 (KH domain containing 1)
- KIR2DL1 (killer cell immunoglobulin like receptor, two Ig domains and long cytoplasmic tail 1)
- LENG9 (leukocyte receptor cluster member 9)
- LINC02913 (long independently transcribed non-coding RNA 2913)
- MAP3K1 (mitogen-activated protein kinase kinase kinase 1)
- MCF2L (MCF.2 cell line derived transforming sequence like)
- MDFIC (MyoD family inhibitor domain containing)
- MED30 (mediator complex subunit 30)
- MET (MET proto-oncogene, receptor tyrosine kinase)
- MIER3 (MIER family member 3)
- MOXD1 (monooxygenase DBH like 1)
- MPP1 (MAGUK p55 scaffold protein 1)
- MRPL23 (mitochondrial ribosomal protein L23)
- MRPS6 (mitochondrial ribosomal protein S6)
- MTCP1 (mature T cell proliferation 1)
- NDUFA3 (NADH:ubiquinone oxidoreductase subunit A3)
- NFS1 (NFS1 cysteine desulfurase)
- NLRP12 (NLR family pyrin domain containing 12)
- NR2E1 (nuclear receptor subfamily 2 group E member 1)
- NRXN1 (neurexin 1)
- OR51G2 (olfactory receptor family 51 subfamily G member 2)
- OR51T1 (olfactory receptor family 51 subfamily T member 1)
- PAXBP1 (PAX3 and PAX7 binding protein 1)
- PIP5K1A (phosphatidylinositol-4-phosphate 5-kinase type 1 alpha)
- PISD (phosphatidylserine decarboxylase)
- POGZ (pogo transposable element derived with ZNF domain)
- PRKCG (protein kinase C gamma)
- PSMG1 (proteasome assembly chaperone 1)
- PTPA (protein phosphatase 2 phosphatase activator)
- RAB11FIP3 (RAB11 family interacting protein 3)
- RAD50 (RAD50 double strand break repair protein)
- RBM39 (RNA binding motif protein 39)
- RPL10 (ribosomal protein L10)
- RPS9 (ribosomal protein S9)
- SACK1C (scaffolding CK1 anchoring protein C)
- SEC63 (SEC63 protein translocation regulator)
- SELENBP1 (selenium binding protein 1)
- SERF2 (small EDRK-rich factor 2)
- SETD9 (SET domain containing 9)
- SHROOM1 (shroom family member 1)
- SLC22A11 (solute carrier family 22 member 11)
- SLC22A5 (solute carrier family 22 member 5)
- SLC4A3 (solute carrier family 4 member 3)
- SLC5A1 (solute carrier family 5 member 1)
- SNX27 (sorting nexin 27)
- SON (SON DNA and RNA binding protein)
- SPAG4 (sperm associated antigen 4)
- SPP2 (secreted phosphoprotein 2)
- ST7 (suppression of tumorigenicity 7)
- STAG2 (STAG2 cohesin complex component)
- STEAP1 (STEAP family member 1)
- STEAP2 (STEAP2 metalloreductase)
- SYN3 (synapsin III)
- SYT8 (synaptotagmin 8)
- TCP10L (t-complex 10 like)
- TES (testin LIM domain protein)
- TH (tyrosine hydroxylase)
- THOC2 (THO complex subunit 2)
- TIMP3 (TIMP metallopeptidase inhibitor 3)
- TMEM50B (transmembrane protein 50B)
- TP53BP1 (tumor protein p53 binding protein 1)
- TRAM1L1 (translocation associated membrane protein 1 like 1)
- TRIM34 (tripartite motif containing 34)
- TRIM5 (tripartite motif containing 5)
- TRIM6 (tripartite motif containing 6)
- TRPM8 (transient receptor potential cation channel subfamily M member 8)
- TUFT1 (tuftelin 1)
- UGT1A1 (UDP glucuronosyltransferase family 1 member A1)
- VPS72 (vacuolar protein sorting 72 homolog)
- XIAP (X-linked inhibitor of apoptosis)
- YWHAH-AS1 (YWHAH antisense RNA 1)
